# rhizomelic chondrodysplasia punctata type 5

Organism: Danio rerio
Source: Alliance of Genome Resources disease annotations
Evidence codes: IEA electronic annotation

A rhizomelic chondrodysplasia punctata that has material basis in autosomal recessive inheritance of homozygous or compound heterozygous mutation in the PEX5 gene on chromosome 12p13.31.

Associated genes (1):
- pex5 (peroxisomal biogenesis factor 5): implicated via orthology, IEA based on PEX5 (Hsa)

Identifier: DOID:0110854
Synonyms: RCDP5
Parent terms: is a rhizomelic chondrodysplasia punctata
